resistance to chemicals: decreased (mebendazole)
Candida albicans SC5314, Candida Genome Database phenotype annotations

Parent terms: is a resistance to chemicals: decreased

Genes whose perturbation gives this phenotype (1):
- TUB1 (alpha-tubulin): null, heterozygous diploid, competitive growth PMID:17604452
